Organism: Xenopus laevis
Source: Gene Ontology annotations
Aspect: molecular function
Evidence codes: IEA electronic annotation

Genes annotated directly (2):
- fcrg.S (FcRgamma subunit S homeolog): enables, IEA
- fcrg.L (FcRgamma subunit L homeolog): enables, IEA

GO term: IgE receptor activity
Combining with an immunoglobulin of the IgE isotype via the Fc region, and transmitting the signal from one side of the membrane to the other to initiate a change in cell activity.
Identifier: GO:0019767
Parent terms: is a immunoglobulin receptor activity
